# positive regulation of cholesterol transport

Organism: Rattus norvegicus
Source: Gene Ontology annotations
Aspect: biological process
Evidence codes: IEA electronic annotation; ISO sequence orthology; ISS sequence or structural similarity

Any process that activates or increases the frequency, rate or extent of the directed movement of cholesterol into, out of or within a cell, or between cells, by means of some agent such as a transporter or pore.

Genes annotated directly (8):
- Nr1h2 (nuclear receptor subfamily 1, group H, member 2): involved in, IEA; ISO
- Abcb4 (ATP binding cassette subfamily B member 4): involved in, ISS; ISO
- Lipg (lipase G, endothelial type): involved in, IEA; ISO
- Nr1h3 (nuclear receptor subfamily 1, group H, member 3): involved in, ISO
- Lrp1 (LDL receptor related protein 1): involved in, IEA
- Abca13 (ATP binding cassette subfamily A member 13): involved in, IEA; ISO
- Abca12 (ATP binding cassette subfamily A member 12): involved in, IEA
- Pparg (peroxisome proliferator-activated receptor gamma): acts upstream of, ISO

Further genes annotated to more specific terms (28):
Abca1 Abca3 Abca5 Abca7 Abca8 Abcg1 Abcg4 Adipoq Anxa2 Apoa1 Apoe Cav1 Ces1d Commd1 Eepd1 Gps2 Ldlrap1 Mir206 Mpo Nfkb1 Pltp Pon1 Ptch1 Scp2 Sirt1
Trem2 Washc1 Zdhhc8

Identifier: GO:0032376
Synonyms: up regulation of cholesterol transport; up-regulation of cholesterol transport; upregulation of cholesterol transport
Parent terms: is a positive regulation of sterol transport; is a regulation of cholesterol transport
Regulates: positively regulates cholesterol transport
Child terms with annotated genes: positive regulation of cholesterol efflux (26); positive regulation of intracellular cholesterol transport (4); positive regulation of reverse cholesterol transport (2); positive regulation of cholesterol import (5)
